Organism: Pseudomonas aeruginosa PAO1
Source: Gene Ontology annotations
Aspect: biological process
Evidence codes: IBA biological aspect of ancestor; IEA electronic annotation

Genes annotated directly (7):
- PA0975 (radical activating enzyme): involved in, IBA; IEA
- PA0976 (7-cyano-7-deazaguanine synthase): involved in, IBA; IEA
- PA2666 (6-carboxytetrahydropterin synthase QueD): involved in, IBA
- PA2806 (7-cyano-7-deazaguanine reductase): involved in, IEA; IBA
- PA4950 (hypothetical protein): involved in, IEA; IBA
- queA (S-adenosylmethionine--tRNA ribosyltransferase-isomerase): involved in, IEA
- tgt (queuine tRNA-ribosyltransferase): involved in, IEA

GO term: tRNA queuosine(34) biosynthetic process
The chemical reactions and pathways resulting in the formation of queuosines, a series of nucleosides found in position 34 of tRNA and having an additional pentenyl ring added via an NH group to the methyl group of 7-methylguanosine. The pentenyl ring may carry other substituents. The wobble nucleoside of the tRNA sequence  (position 34) corresponds to the first position of the anticodon.
Identifier: GO:0008616
Synonyms: queuosine anabolism; queuosine biosynthesis; queuosine biosynthetic process; queuosine formation; queuosine synthesis
Parent terms: is a tRNA wobble guanine modification; is a biosynthetic process
